Organism: Rattus norvegicus
Source: Gene Ontology annotations
Aspect: biological process
Evidence codes: IMP mutant phenotype; ISO sequence orthology; ISS sequence or structural similarity

Genes annotated directly (3):
- Adrb2 (adrenoceptor beta 2): involved in, ISS; ISO
- Atp2a1 (ATPase sarcoplasmic/endoplasmic reticulum Ca2+ transporting 1): involved in, ISS
- Cacna1h (calcium voltage-gated channel subunit alpha1 H): involved in, IMP PMID:19443576

GO term: positive regulation of cardiac muscle cell contraction
Any process that activates or increases the frequency, rate or extent of cardiac muscle cell contraction.
Identifier: GO:0106134
Parent terms: is a regulation of cardiac muscle cell contraction; is a positive regulation of actin filament-based movement
Regulates: positively regulates cardiac muscle cell contraction
